# Integrator complex (INT)

Organism: Drosophila melanogaster
Source: FlyBase gene groups

Members (15):
IntS10, IntS3, omd, IntS8, IntS12, defl, IntS6, IntS4, asun, IntS11, IntS1, IntS14, IntS2, IntS9, CG5274

Identifier: FBgg0002030
